# regulation of mRNA stability

Organism: Canis lupus familiaris
Source: Gene Ontology annotations
Aspect: biological process
Evidence codes: IBA biological aspect of ancestor; IEA electronic annotation

Any process that modulates the propensity of mRNA molecules to degradation. Includes processes that both stabilize and destabilize mRNAs.

Genes annotated directly (3):
- KHSRP (KH-type splicing regulatory protein): involved in, IBA
- CARHSP1 (calcium regulated heat stable protein 1): involved in, IBA; IEA
- PUM2 (pumilio RNA binding family member 2): involved in, IBA; IEA

Genes annotated directly: involved in, IEA (18):
ALKBH5 CSDC2 DHX36 ELAVL1 FMR1 FXR1 FXR2 HNRNPD METTL16 PUM1 RBM33 RC3H1 SAMD4A SAMD4B ZC3H14 ZFP36 ZFP36L1 ZFP36L2

Further genes annotated to more specific terms (92):
A0A8I3PDC8, ADARB2, AGO2, ANGEL2, AXIN2, BOLL, CNOT1, CNOT3, CNOT4, CNOT6, CNOT7, CNOT9, CPEB3, CSDE1, DAZL, DCP1A, DCP1B, DCP2, DCPS, DHX9, DIS3L2, DND1, E2F1, EIF4ENIF1, ELAVL4,
FASTK, FASTKD1, FASTKD2, FASTKD3, FASTKD4, FASTKD5, FBLL1, GDNF, HELZ, IGF2BP1, IGF2BP3, IKBKE, KHNYN, LARP1, LARP1B, LOC119865722, LOC480466, LSM1, MEIOC, METTL14, MYD88, NANOS1, NANOS2, NANOS3, NOCT,
NRDE2, NYNRIN, PAN2, PAN3, PARN, PATL1, PATL2, PDE12, PIWIL2, PLEKHN1, PNLDC1, PNPT1, PRRC2A, QKI, RBM24, RBM47, RC3H2, RIDA, SYNCRIP, TENT4A, TENT4B, TENT5A, TENT5B, TENT5C, TENT5D,
THRAP3, TNRC6B, TNRC6C, TOB1, TRAF2, TRAF3IP2, TRAF5, TRIM71, TUT1, TUT4, TUT7, UPF1, VIP, YTHDF2, YTHDF3, ZC3H12A, ZC3H12D

Identifier: GO:0043488
Parent terms: is a regulation of RNA stability; is a regulation of mRNA catabolic process
Child terms with annotated genes: regulation of mRNA stability involved in response to stress (1); regulation of mitochondrial mRNA stability (7); mRNA stabilization (41); mRNA destabilization (54); regulation of nuclear-transcribed mRNA catabolic process, deadenylation-dependent decay (20); regulation of 3'-UTR-mediated mRNA stabilization (6)
